Organism: Homo sapiens
Source: miEAA, miRTarBase mature

microRNAs (2):
hsa-miR-375-3p hsa-miR-25-3p

microRNA set: SNPH
